Pathway: B Cell Activation
Species: Rattus norvegicus
Database: Reactome, Enrichment Map gene sets
Identifier: 10185841
Note: members projected from human orthologs

Genes (180):
Psma1, Psmb2, Plcg2, ENSRNOG00000068381, Trpc1, ENSRNOG00000065855, Cd22, Psmb6, ENSRNOG00000070816, ENSRNOG00000065675, ENSRNOG00000067643, Psmc5, AABR07061001.1, ENSRNOG00000069901, AABR07065782.1, Nfatc2, ENSRNOG00000066971, ENSRNOG00000064245, ENSRNOG00000063791, Btk, AABR07065813.1, Psmd3, Psmd2, Nfatc1, ENSRNOG00000067010,
ENSRNOG00000064085, ENSRNOG00000067233, Vav1, ENSRNOG00000064481, ENSRNOG00000062915, ENSRNOG00000063422, Ppp3ca, ENSRNOG00000068055, Lyn, ENSRNOG00000063329, ENSRNOG00000069427, ENSRNOG00000062682, ENSRNOG00000068847, Psmd6, ENSRNOG00000069766, ENSRNOG00000065181, Ighl4, Nfkbib, ENSRNOG00000065237, Psma5, ENSRNOG00000070247, Psmd14, Nfkbie, Psmd8, ENSRNOG00000070812,
ENSRNOG00000065160, Itpr3, ENSRNOG00000066203, ENSRNOG00000063707, Prkcb, Psmb3, AABR07065808.1, Nras, Ubc, AABR07065812.2, Psmd11, ENSRNOG00000070244, Sos1, Pik3cd, Sh3kbp1, ENSRNOG00000067025, Psmb4, ENSRNOG00000063341, Itpr1, Cd79a, Psma2, Pik3ap1, ENSRNOG00000066904, Fbxw11, Nck1,
ENSRNOG00000066926, Igll1, Psmc2, Iglc1, Grb2, Skp1, ENSRNOG00000065406, ENSRNOG00000063550, ENSRNOG00000066812, Psmd1, ENSRNOG00000067679, Psmc1, ENSRNOG00000064061, Ubb, Igkvl12, ENSRNOG00000067273, ENSRNOG00000063572, Psmb5, ENSRNOG00000065690, ENSRNOG00000067516, ENSRNOG00000062324, ENSRNOG00000070832, ENSRNOG00000063148, ENSRNOG00000070810, ENSRNOG00000063340,
ENSRNOG00000066072, ENSRNOG00000070192, ENSRNOG00000066431, ENSRNOG00000070091, Psmb7, Psmc3, Igkvl10, Rela, ENSRNOG00000066380, Rasgrp3, Igkv8-30l1, Psmd12, Bcl10, Cd79b, AABR07034730.2, ENSRNOG00000071049, Igkvl-ps6, ENSRNOG00000064582, Ppp3cb, Cul1, ENSRNOG00000065629, Psma3, ENSRNOG00000066785, ENSRNOG00000064041, Ptpn6,
Psmd13, Psmb1, Hras, ENSRNOG00000071091, Calm3, Dapp1, Syk, Psma6, Ppp3r1, Kras, ENSRNOG00000062762, Psmd7, Card11, ENSRNOG00000062976, ENSRNOG00000067883, Psma4, Blnk, Psmc4, Ubbl1, ENSRNOG00000066406, ENSRNOG00000065670, ENSRNOG00000067603, ENSRNOG00000068499, Ikbkg, ENSRNOG00000066010,
AABR07060971.1, Psmc6, Cd19, ENSRNOG00000062853, Adrm1, ENSRNOG00000070933, Nfkbia, Btrc, Chuk, ENSRNOG00000066922, ENSRNOG00000066814, ENSRNOG00000069491, ENSRNOG00000068059, Igkvl13, Itpr2, Ikbkb, ENSRNOG00000069828, Stim1, Pik3r1, Nfatc3, Igkv2-112l1, Fkbp1a, ENSRNOG00000069940, Rps27a, Rasgrp1,
ENSRNOG00000069193, Malt1, ENSRNOG00000065564, Psmb6l1, Psma7
